Organism: Danio rerio
Source: Alliance of Genome Resources disease annotations
Evidence codes: IEA electronic annotation

Associated genes (1):
- prok2 (prokineticin 2): implicated via orthology, IEA based on PROK2 (Hsa)

Disease: hypogonadotropic hypogonadism 4 with or without anosmia
A hypogonadotropic hypogonadism that has material basis in heterozygous mutation in the prokineticin-2 gene (PROK2) on chromosome 3p13, sometimes in association with mutation in another gene.
Identifier: DOID:0090077
Synonyms: HH4; Kallmann syndrome 4; PROK2-RELATED CONDITION
Parent terms: is a autosomal dominant disease; is a Kallmann syndrome
